SLC44A1 (Homo sapiens): relations recorded in MSigDB transcription factor motif sets

SLC44A1 has its expression controlled by ATP12A; CEBPD; FOXA1; FOXA2; FOXD3; FOXI1; FOXJ1; FOXJ2; FOXO4; GATA3; GCM1; GFI1; HOXA9; KAT2B; LEF1; MAF; MAZ; MECOM; MEF2A; MEIS1; MYOD1; NHLH1; PDX1; PITX2; POU2F1.
SLC44A1 has its expression controlled by PTF1A; REL; RELA; REPIN1; RFX1; SP1; TCF3; ZEB1.